# muscle cell attachment variant WBPhenotype:0000716

Organism: Caenorhabditis elegans
Source: WormEnrichr library RNAi Phenotypes WormBase 2018
Set type: genes associated with a phenotype

Genes (24):
- arx-4 (putative actin-related protein 2/3 complex subunit 2)
- atn-1 (Alpha-actinin, sarcomeric)
- C04G6.4 (Protein TIC)
- daf-18 (Phosphatidylinositol 3,4,5-trisphosphate 3-phosphatase and dual-specificity protein phosphatase daf-18)
- erm-1 (Moesin/ezrin/radixin homolog 1)
- eva-1 (Protein eva-1;SUEL-type lectin domain-containing protein)
- F25H2.12 (Methyltransferase domain-containing protein)
- fem-2 (Protein phosphatase fem-2)
- gldi-9 (Actin interacting protein 3-like C-terminal domain-containing protein)
- mom-4 (Mitogen-activated protein kinase kinase kinase mom-4)
- mpk-1 (Mitogen-activated protein kinase mpk-1)
- pat-2 (Integrin alpha pat-2)
- pat-3 (Integrin beta pat-3)
- pat-4 (Integrin-linked protein kinase homolog pat-4)
- pat-6 (Paralyzed arrest at two-fold protein 6)
- pck-1 (Phosphoenolpyruvate carboxykinase)
- pkn-1 (protein kinase C)
- ppk-1 (PIPK domain-containing protein)
- tln-1 (FERM domain-containing protein;I/LWEQ domain-containing protein;Talin central domain-containing protein)
- tns-1 (Tensin homolog)
- unc-112 (Protein unc-112)
- unc-97 (LIM domain-containing protein unc-97)
- vab-10 (Calponin-homology (CH) domain-containing protein;GAR domain-containing protein;Microtubule-actin cross-linking factor 1;Nesprin-1;Spectrin beta chain)
- zyx-1 (Zyxin)
